Phenotype: hypobranchial 2 cartilage
Species: Danio rerio
Database: ZFIN single-gene phenotypes, by affected structure or process
Description: Small cartilage that forms at the anteromedial tip of ceratobranchial 2, lateral to copula 1.
Identifier: ZFA:0001525
Synonyms: hypobranchial 2 cartilages
Parent terms: is a hypobranchial cartilage; part of pharyngeal arch 4 skeleton
Aspect: zebrafish anatomy

Genes whose perturbation gives this phenotype (1):
- brpf1 (bromodomain and PHD finger containing, 1): (aplastic) brpf1<t20002/t20002> ZDB-PUB-080515-4
